Organism: Danio rerio
Source: Gene Ontology annotations
Aspect: biological process
Evidence codes: IBA biological aspect of ancestor; IEA electronic annotation; ISS sequence or structural similarity

Genes annotated directly (1):
- pelo (pelota mRNA surveillance and ribosome rescue factor): involved in, IEA; ISS; IBA

GO term: nuclear-transcribed mRNA catabolic process, no-go decay
The chemical reactions and pathways resulting in the breakdown of the transcript body of a nuclear-transcribed mRNA with stalls in translation elongation.
Identifier: GO:0070966
Synonyms: no-go decay; no-go mRNA decay; nuclear-transcribed mRNA breakdown, no-go decay; nuclear-transcribed mRNA catabolism, no-go decay; nuclear-transcribed mRNA degradation, no-go decay
Parent terms: is a nuclear-transcribed mRNA catabolic process
